GO term: receptor antagonist activity
Species: Drosophila melanogaster
Database: Gene Ontology annotations
Description: The activity of a gene product that interacts with a receptor to decrease the ability of the receptor agonist to bind and activate the receptor.
Identifier: GO:0048019
Parent terms: is a signaling receptor inhibitor activity
Aspect: molecular function
Evidence codes: IDA direct assay; IEA electronic annotation; IMP mutant phenotype

Genes annotated directly (2):
- aos (argos): enables, IDA (part of negative regulation of epidermal growth factor receptor signaling pathway; has input Egfr) PMID:10688656; IDA (part of negative regulation of epidermal growth factor receptor signaling pathway) PMID:15329724; IMP (has input Egfr; part of negative regulation of epidermal growth factor receptor signaling pathway) PMID:9531530
- CG8507 (uncharacterized protein): enables, IEA
